GO term: sno(s)RNA catabolic process
Species: Canis lupus familiaris
Database: Gene Ontology annotations
Description: The chemical reactions and pathways resulting in the breakdown of snoRNA, small nucleolar RNA, any of a class of small RNAs that are associated with the eukaryotic nucleus as components of small nucleolar ribonucleoproteins.
Identifier: GO:0016077
Synonyms: sno(s)RNA breakdown; sno(s)RNA catabolism; sno(s)RNA degradation
Parent terms: is a RNA catabolic process; is a sno(s)RNA metabolic process
Child terms with annotated genes: nuclear polyadenylation-dependent snoRNA catabolic process (2)
Aspect: biological process
Evidence codes: IBA biological aspect of ancestor; IEA electronic annotation

Genes annotated directly (1):
- NUDT16 (nudix hydrolase 16): involved in, IBA; IEA

Further genes annotated to more specific terms (2):
EXOSC10 ZCCHC7
